Transcription factor: AT5G07310
Species: Arabidopsis thaliana
Database: AGRIS AtRegNet

DAP-seq targets, PMID 27203113 (2049):
AT4G01000, AHL22, STY1, AT1G78910, AT3G21755, CHX16, AT5G67010, FLA2, WRKY14, AT1G73850, AT3G11591, AT5G14110, AT1G51540, AT5G03140, SUC1, AT5G05230, AT2G36950, AT5G25800, AT1G15830, AT1G12320, AT2G34970, TAPX, AT3G23940, AT4G11211, FAC1,
AT5G61412, AT-HSFB2B, PR5, GH9B6, AT5G26622, AT5G27690, AT1G64500, AT3G02420, AT1G75050, RSH2, AT3G14060, AT5G62370, AT4G08960, ERF12, AT2G37400, PUB19, AT2G15440, IRX15-L, AT5G19050, AT4G31180, AT5G58520, AT3G06570, SAG21, SIM, AT1G03230,
CYP38, AT1G42500, EDA32, AT4G16563, HVA22K, AT5G64430, AT3G49820, AT5G44417, AT2G17860, pPLAIIIbeta, AT3G13882, BPC5, IRT2, AGO3, ALE1, AT3G15640, AT1G18830, CAT7, HB-7, AT3G59710, HAM2, AT4G37895, BON3, AT4G39795, AT2G04100,
AT2G44940, LARP1c, BOP1, SDH2-2, BSL2, AT3G03680, PERK8, AT1G49580, AT3G22968, AT4G02940, AT5G60460, AT5G60060, AT5G18210, AT5G35170, AT4G25320, AT2G36030, AT1G71700, AT4G38552, AT1G11540, IQD24, HP6, AT5G37445, AT2G20350, AT1G62050, AT2G16200,
sks5, EMB3131, MYB109, NUP1, AT2G20930, PUB25, SETH6, WRI4, IAR4, PD1, AT1G65710, AKINBETA1, LHT7, AT5G10130, AT4G22360, AT2G31990, EXO70D3, AT4G26542, AT1G08210, AT5G65620, AT1G71850, CYP86B1, AT1G05577, MEE9, MRH2,
PIL5, AT3G08030, AT5G01880, AT1G75000, AT1G05135, AT2G40020, AT2G11005, AT3G48240, AT5G11840, AT3G46280, AT2G25800, PME2, AGP15, AT5G26840, STN8, KDTA, HB22, AT3G25590, CYP89A3, ASA2, RBL10, AT2G01610, BZIP60, AT2G41640, AT1G13670,
NRT1.1, AT5G38680, PLP9, ATPI4K ALPHA, AT3G09030, APL, AT1G04000, bZIP44, MES15, AT2G15630, AT4G37445, AT2G33180, NF-YC13, AT4G38710, AT3G61820, LFR, GP ALPHA 1, NF-YC7, MYB0, AT3G49350, AT1G20030, AT1G01250, AT1G62981, DIN10, VAR3,
GLT1, AT3G49370, AT4G29700, AT1G10350, AT2G45040, AT1G15385, AT5G51910, AT4G35730, HB33, WNK1, PP2-A15, RAP2.10, AT5G39020, AT1G80850, AT3G25805, IPT5, EDD1, CSLD4, AT2G46915, AT1G74330, AT1G48610, AT4G01110, SQE3, PIN1, AT1G72790,
CSLE1, AT4G32460, QKY, SPPL5, AT2G16050, 4CL5, AVP1, AT5G67000, HSL2, AT1G19110, AT2G37880, AT4G18570, ERF10, CLT3, MIR777, EMB2219, AT5G67411, AT1G79020, AT5G48590, RHS17, AT1G02660, ECI1, HON5, AT5G26960, AT5G66770,
BZIP61, AT4G22830, AT2G01023, PHOS34, PTAC17, TRM11, LCBK2, IMD3, AT2G17670, AT2G44925, AT3G48600, AT2G02410, TIM, BZR1, AT1G77855, AT1G70620, AT3G57210, PHT4;2, AT3G47380, AT2G47560, AT2G24330, AT5G44565, AT5G45700, MAPKKK15, AAE5,
ACI1, STP11, AT5G19570, AT5G35660, AT5G53030, AT1G28390, AGL39, AT5G65860, TRM25, AT4G17790, AT5G13100, AT3G07910, AT5G59170, PP2-B1, AT3G15530, AT4G24760, AT4G04105, AT5G09390, ERF11, GEK1, AT1G65070, AT1G73320, AT3G11420, AT2G34350, AIR12,
UDG4, AT5G28040, AT3G06750, AT1G09520, AT4G23540, AT5G61560, AT4G30690, AT3G07540, HB27, PUB26, AT5G14230, MYB70, PP2CG1, FLA1, PYD4, AT4G33110, FRI, UBP18, AT5G60840, AT3G60320, AT3G28330, PPCK1, AT1G61920, AT1G64180, AT1G78995,
AT5G43020, AT3G10030, AT3G61870, AT1G27040, AT4G29240, AT2G18820, AT1G24530, AT3G04640, AT4G26480, AT3G27330, AT5G54870, AT4G35070, AT2G32600, PUX5, AT1G13820, SPDS1, SHV2, AT2G22660, CP33, AT4G31620, AHG2, AT3G44150, AT1G53633, AT2G36480, CAX2,
FBA4, AT3G11130, 4CL1, LTI65, AT3G48490, AT3G25240, AT2G20920, PRMT10, GTL1, AT1G33430, AT5G60680, AT5G27990, MAPKKK17, AT3G19680, HMA5, ERL2, AT3G43520, COL5, ZIP5, AT3G48510, AT1G49900, EXPA5, AKN2, AT1G03260, AT3G52960,
FANCM, AT2G30300, AT5G66560, AT2G02061, AT3G41979, AT4G12450, AT3G04600, AT2G31018, AT1G72530, PLL3, SCA3, AT3G04500, PDCB5, AT5G20110, AT4G28020, RER1B, NAGK, AT5G22310, PAD1, WRKY15, RPA1A, PAB4, AT1G36980, ABCG8, PTP1,
AT5G66440, AT2G44530, AT4G29905, AT2G25570, LTA2, AT1G13609, PIF4, DBP1, AT5G58480, AT1G29660, AT5G58990, BAT1, NANA, AT2G21385, AT5G58210, iqd8, IMD1, AT3G17100, AT3G10040, TCP8, PP2CA, AT1G06002, AT3G50140, CLT1, AT5G18180,
AT3G58630, CPK13, AT1G11940, NET3A, AT1G06880, AT1G75610, AT5G55060, ROP9, CP1, AT1G12030, AT3G50800, AT2G04190, AT3G62620, MRPL11, AT4G17810, ERF2, AT2G28600, AT3G30750, AT1G44125, AT5G67020, MED6, LOH1, RBL14, ADS1, IMS1,
AT4G04925, AT5G22730, ERF4, AT5G47090, AT3G45770, ATL4, AT3G22800, AT4G22290, SPX3, LOL1, AT3G07340, AT1G28630, AT3G10720, KUF1, AT5G65400, AT3G33058, HCF243, COL4, ftsh10, AT5G08400, AT2G38070, AT1G34150, E2F3, AT4G01410, TCP4,
ADT6, AT1G66480, NFD6, TET12, AT1G13380, AT1G76878, AT3G08960, AT1G67050, TIC55-II, AT3G52730, WOX13, AT4G31250, BEH3, FLA17, AT5G39785, AT2G41905, AT5G22870, AT4G01328, WIN1, CIPK25, AT2G08986, AT1G64190, AT3G06780, AT3G59980, ABO5,
SHW1, AT3G11690, TAAC, HSF4, AT1G04590, PME1, AT2G01008, AT3G28270, AT1G69485, AT1G24310, AT3G45443, SEC15B, ABCB11, CIPK18, AT3G44950, AT4G31080, AT5G23250, AT1G67792, AT4G29390, AT2G35640, PYL13, ATNTT2, PDS1, AT4G03460, AT5G12340,
AT3G12050, AT1G14330, AT1G71140, TH1, AT5G17040, AT4G37660, MC2, CLH1, AT2G06822, AT5G27970, AT2G17350, EIP9, EDL3, OFP1, AT1G16510, AT1G23300, ANK1, J20, AT5G52530, EMB2421, EXLA2, AT2G37530, AT3G02740, BBX26, AT2G29590,
AT4G28890, AT4G33440, AT3G24480, WRKY27, AT5G10060, TAA1, WRKY57, TTA1, ESR1, AT2G02570, FRB1, AT5G02970, AT1G68440, AT1G01980, AT2G45750, AT1G51310, MCM4, CRF1, AT3G13820, AT3G33169, AT3G53950, AT1G71370, ATH9, IQD22, HB4,
AT4G19830, AT2G26135, AT1G64107, AT4G20820, AT3G06310, AT4G30230, AT2G11890, HLS1, AT2G31585, AT1G03830, AT2G31590, AT5G50360, AT4G17440, AT5G27410, AT3G11640, AT1G27210, AT2G23672, ATLP-1, AT5G27400, CRF3, PPD1, AT2G41225, RPT6A, MKS1, AT2G17630,
AT1G56145, AT1G25400, WOX8, AT1G70750, LRX3, AT1G27880, AT1G33110, RBP45B, AT4G22066, AT1G54930, mtACP3, AT5G62650, AT3G18360, AT3G47890, TLP-3, TDT, AT5G54540, RABA1g, SWEET7, NAP7, AT3G11580, AT2G25130, ATL2, AT3G16300, AT1G05270,
PDCB4, HIT3, ABCB12, AT4G16190, AT2G25790, AT3G51110, EMB2795, NAC075, TT8, CBF4, AT4G33130, AT5G09560, AT3G58610, AT3G19100, GATL3, CKX3, APC6, AT2G44578, STT3A, AT3G33055, BTS, AT5G66740, SK20, AT4G08867, SK21,
AT2G33000, ELC-Like, AT5G16860, AT2G23060, AT1G63980, AT1G30880, AT4G34310, AT5G04880, CYP94B3, AT2G04090, ZFP6, AT3G26510, AT1G52140, CDC48C, AT2G44255, JMJD5, AT5G20885, AT2G07733, AT1G01540, AT1G21440, EXP3, CYP81D4, AT1G11380, LRL1, AT3G13140,
AT2G38330, AT3G12502, THE1, AT1G57770, GCR1, AT4G33970, AT5G06280, AT4G27350, TCP3, BBX19, AT3G54390, AT2G45685, PME3, AT3G52860, AT3G30715, AT5G65180, MIF2, AT1G67340, emb1796, DAU2, AT2G27080, GR, NST-K1, AT1G12800, AT1G35560,
AT3G03000, PYD1, NDT1, AT4G21437, AT5G27980, AGP23, AT3G03550, RBP47C', AT3G03140, AT2G22270, AT5G35160, AT3G26130, AVA-P4, RS2Z32, AT4G06650, FAP1, AT1G10320, GATA1, AT1G22410, AT5G18340, AT4G37380, AT5G62280, APRR2, AT1G63550, GATA12,
PRMT3, AT5G59000, AT3G06410, AT4G22592, AT3G33575, AT1G29195, ACX2, NFU2, LBD38, AT3G25870, AT1G10280, AT1G69900, WRKY28, SK13, MKK9, NTRA, CLS, BSK1, AT1G14910, ABCF1, RAP2.4, AT4G03890, AT3G60966, AT2G45630, PLP6,
AUX1, AT3G16175, AT1G10770, AT5G44060, AT5G64230, AT3G51290, AN3, AT3G58470, AT3G50790, AT3G11964, AT3G13175, RCF3, TIC110, SUS2, AT1G77122, AT5G24430, AT1G73885, OTP43, AT2G17880, RAP2.9, ADT4, AT1G78410, AT1G23390, UGT78D3, AT3G04050,
WAVH2, AT1G67035, LBD11, AT5G10340, CWINV5, delta-ADR, GCL1, AT3G57830, AT1G05280, AT3G56140, AT2G05920, PK3, KRP6, AT1G15900, ABCA4, ASPG1, NCED9, mtLPD2, AT3G20460, AT3G50390, PP2A-2, AT5G14720, AT1G73810, MAPKKK18, AT4G38760,
RALF23, AT3G23460, AT5G26180, NCED2, CEJ1, PSD3, AT1G28395, AT5G49555, SOB3, AT3G54470, ACA10, CYP86A2, AT5G20740, CIPK22, AT4G29030, AT1G22460, AT2G27310, GSTU13, AT3G26920, AT2G46730, AT4G19390, PDX2, IQD5, LOX5, AT1G07280,
AT1G01810, AT5G04970, AT5G48360, PLAT1, UMAMIT43-psi, AT1G65950, AT2G48080, AT2G39980, AT1G48960, IPT7, CCR1, CCC1, AT3G28500, AT2G03250, UGT89B1, TOM40, AT5G42560, ABCG4, AT4G25770, AT4G19150, GRP23, KNAT7, AT1G66130, AAT, AT1G22882,
AT3G59300, AT1G26100, CCB3, AT1G20370, CPD, PDX1.1, AT3G60897, FRO3, AT4G39240, OVA5, DJ1F, AT2G23390, AT1G30800, AT5G19340, CYP77B1, AT3G44610, AT1G31310, AT3G09160, AT4G13270, AT5G48710, KNAT4, LGO, AT3G22410, AT2G35430, CID11,
AT1G77200, SRP3, AT1G52087, AT3G61680, AT2G33320, AT3G06130, PPa6, NHL12, GH9C2, RLP51, CSDP1, LUL4, AT4G11870, ALB4, AT5G28237, AT3G26700, CCR3, AT2G45060, AT1G67860, AT5G49280, AT1G14780, AT3G49220, AT2G27560, AT1G15800, RLK902,
AT2G04790, SDH4, AT2G33847, AT5G19090, AT5G65660, TRN1, iqd21, AT5G11550, AT5G23870, AT1G19020, AT1G13610, JP630, TRP1, ERF38, HYR1, AT3G27130, NTRB, BBX12, GPAT5, CAT6, ARGOS, AT2G35540, GALS2, AT5G51900, CBF2,
AT2G27580, Mik, GEA6, AT4G29640, ECP63, PHS1, AT3G50340, AT2G31210, DL1C, AFR, AT1G47900, AT4G26310, AT1G75230, AT1G56540, AT1G27090, AT2G42720, PSB27, TBL27, AT2G22900, AT1G64380, AT1G03730, AT3G30380, AT1G02110, AT2G01480, AT2G27130,
AT1G51580, AT5G55610, BLH2, ERF6, MAPKKK20, CBL3, AT1G11930, AT3G10986, AT4G15820, AT3G01750, AT1G15710, AT4G36988, AT2G28780, MAP1D, AT3G27416, AT3G50370, AT1G09250, AT5G38197, YUC1, AT2G47550, AT3G62710, AT2G02370, CXE13, AT5G61610, AGT2,
AT3G09000, AT5G61750, AT3G04140, AT5G43590, AT3G30743, GPAT6, AT5G49840, VPS35C, AT1G72740, AT1G09176, CYP81F2, CMPG2, AT5G03660, AT5G52430, AT1G21580, AT3G19320, AT4G38090, RABA4B, AT1G03365, NRT2.7, AT4G26950, AT4G17680, SDH2-1, AT3G29330, ESE2,
AT3G61185, AT1G04360, AT5G24580, AT3G54630, AT1G51370, HAE, AT2G30550, HRD, LBD18, AT3G18230, G18F, PUM20, AT3G61898, AT2G24395, MGP3, PHYD, PRA1.B3, ABF1, PYRB, TIFY8, EMB1135, AT1G60290, EXO70H4, AT3G04590, AT5G53440,
AT1G71280, LBD20, AT4G16750, HSF1, AT2G39870, AT3G14480, MAPKKK16, PGM, AT1G38149, AT1G19620, AT3G05937, CDA1, AT1G75900, AT1G15230, CIPK16, AT1G22540, AT4G29310, AT5G62080, EMB93, GDU1, AT5G26010, AT3G61550, ELF7, AHL1, AT5G27510,
RAD23B, AT5G14900, AT4G31010, AT3G09735, AT1G23040, DDF1, TLP9, AT5G07360, SOM, AT5G41130, AT5G19370, AT4G27240, RHA3B, EXO84B, BEL1, CSN6A, AT1G74780, IQD19, PAD4, SR1, SCL8, AT1G12380, LHCB4.1, AT4G34480, HMT-1,
AT4G13000, LRP1, CYCD5;1, AT5G03380, EXPA12, ERF8, EXPA14, ICK6, AT3G07310, KCS2, AT5G33230, AT1G50270, PRF1, HSD5, RAP2.1, GATL5, CIL, RUS1, AT5G65300, SERAT2;1, AT3G13760, PUP4, AT1G23205, AT5G54100, PC1,
CRF9, AT3G17950, AT3G18560, HUA1, AT5G66810, TFL2, AT5G10750, AT4G08657, AT5G21960, AT2G23540, ICK3, AT4G05090, AT2G33250, AT1G42480, PRL1, PRF3, AT2G43260, AT1G11710, GSL05, GSL1, AT3G29300, BMY2, NIA2, AT2G42150, AT5G19025,
AT3G18235, OBP4, SLD5, AT5G55507, EMB3135, PSBP-1, AT1G33290, CCD7, AT1G73560, AT5G09850, HOS3-1, AT5G62720, BLOS1, HB26, WRKY2, AT4G30097, AT1G18280, PHB4, UCC3, PG2, AT2G34810, ACDO1, AT1G77790, OFP15, AT2G04034,
AT5G14920, AT3G49890, AT1G05020, KRP2, RDUF2, PHT4;3, UNE1, AT4G10950, AT3G16350, NAT12, AT5G52050, NHL2, AT3G61020, AK-HSDH II, AMT2, AT2G37035, AT3G21300, AT5G21020, AT3G05570, DEAR2, AT2G42760, CYP81G1, MYB120, CKX4, AT5G04500,
LAC10, AT1G53620, AT1G63850, AT1G78310, OFP7, AT2G42040, GRP7, AT2G38090, AT5G63350, MIF3, WOX12, SCO3, RBOH F, AT4G37250, DREB1A, AT4G38640, AT2G34510, AT5G16740, AT4G28990, AT3G18145, AT5G67170, AT3G63390, PIP1;5, AT5G57070, AT5G46390,
AT5G35970, PTAC9, FH4, AT1G68238, CRF2, CIPK7, AT3G26775, PREP2, SUC5, AGP21, AT5G15120, AT1G74730, GTF2H2, RHA3A, AT4G35750, AT2G34355, KNAT3, AT4G23870, FOLT1, AT1G80610, AUF1, Cand7, AT2G13440, C/VIF2, ACD1,
AT3G52480, AT5G28300, AT2G46320, STY2, AT4G14230, FTRA1, AT4G27880, AT5G24500, ICL, NIA1, SPP, AT1G61260, TRM27, AT3G43660, OFP13, LSH1, AT5G14730, AT1G02890, SP1L4, PRF5, AT5G67430, AT4G06700, AT4G18650, LAC1, JRG21,
AT1G67570, AT1G58150, AT1G80540, AT3G20990, AT1G08315, AT4G00305, AT1G63100, AT1G19960, HB23, AT1G75960, DHNAT2, AT5G16200, AT3G60110, AT2G25760, AT3G01450, NBP35, AT5G51610, AT1G52750, AT5G21105, AT3G46080, AT5G05090, AT3G57540, PDC3, GATA9, AT5G38990,
AT5G58610, AT1G72810, TRM10, AT3G25700, AT5G42250, AT5G61865, HAG1, AT5G58400, AT5G45180, AFH1, APY2, AT1G56500, CYP735A2, UNE17, AT1G49650, AT3G51870, AT2G02148, NRT1.6, NF-YC6, AT5G16350, AT3G53040, AT1G26450, JLO, CRF12, BGAL10,
PYL7, PSAD-1, AT3G01630, AT5G44170, AT1G01453, FER1, RABA5d, AT4G01575, PAB8, AT1G67700, AT5G32470, AT1G76670, EMB2752, FUM1, ATXR2, ATPMEPCRC, ENODL19, AT5G59770, PYL4, AT2G05812, LSP1, AT5G35100, HXK2, PLC8, CAO,
AT4G37520, AT1G56130, AT3G03890, REF6, IAGLU, AT4G25390, AT3G03180, AT5G04760, AT4G37280, GUN4, AT5G22150, SYN1, AT3G54270, AT3G61800, AT1G54200, AT5G01170, PERK9, AT5G05550, AT5G41980, RKL1, AT5G06700, AT5G63690, AT1G76600, AGO1, AT4G13720,
AT1G56210, AT1G07135, AT5G38460, GRP18, CAMBP25, AT3G09060, PCL1, MAP70-1, AT1G72270, AT4G02820, AT2G27260, EXL2, ddf2, IBR5, AT1G05291, GATL7, AT5G02850, AT1G68200, AT4G16215, ARF10, GLP10, GL22, PSAT1, AT3G58760, TLP11,
CIPK4, ATPMEPCRB, RPSAb, FH6, AT1G09010, AT3G60270, AT1G01180, eIFiso4G2, UGE2, AT3G10130, AT1G71170, MLO8, BRXL4, GGPS6, ROS3, EDA8, WRKY35, AT3G17720, AT1G27050, TT5, AT1G61930, AT2G43140, AT4G11300, TCP2, AT3G47830,
RAP2.6, AT3G10760, FP3, FIP2, AT5G45200, AT3G61930, AT5G57391, AT2G11370, AT4G12240, LFY, AT1G17640, AT4G37900, AT5G38212, SRS7, NRT2.5, AMT1;3, AT5G49138, AT5G52660, AT1G15165, AT4G32800, CKX7, AT4G29630, AT3G17460, AT1G62240, MGT4,
ABI4, UMAMIT11, AT5G58680, AT1G63470, AT3G07565, PCFS4, AT5G51770, AT2G44600, HEC2, EIF4B1, CBF1, AT2G35859, AT3G28950, IAMT1, MAKR3, AT5G09976, AT2G30560, AT2G41750, AT2G24060, GGPS2, RLK4, AT2G33550, ckl12, SDP1-LIKE, PUM13,
MAA3, TINY2, AT5G66860, EIF2, AT3G15800, PGP1, AT5G57410, AT3G14320, AT3G58140, AT2G20030, RH8, AT5G23100, RABA2D, ABCB29, KCS5, SPL8, AT2G14760, PAE1, AT4G22770, AT1G07128, HEC3, PAP23, WAG1, PIFI, AT5G15060,
AT3G14067, AT5G23170, DAA1, AT1G76270, AT4G28420, PAP2, AT3G48800, UGT84B2, AT2G28920, AT3G15110, AT3G33103, HOG1, PDE331, ERF-1, GIK, LBD4, AT1G79245, AT1G11360, AT5G49140, AT2G45460, NDPK2, PGDH, AT1G67460, AT3G54290, AT3G58660,
AT3G59068, AT1G14345, AT1G80325, AT4G25410, AT3G60200, AT1G66820, AT5G17070, AT1G18940, AT5G17350, AT5G02140, AT4G30150, AT1G61730, AT1G02965, AT5G53270, AT4G24970, AT2G36320, AT2G42650, AT4G37130, AT2G23480, PXY, EXPA15, HKL3, HAT9, AT2G25450, MEE59,
AT1G44414, GIP1, AT2G12462, AT5G07572, AT3G62570, AT2G48160, GRP2, AT1G12330, AT4G36750, SLP2, OTS2, PEP, AT3G58795, AT5G04680, NAGS2, GlcNAc1pUT1, IQD23, CRY3, AT3G02910, ATG8G, AT3G58450, ILP1, AT1G10020, JAZ6, AT1G02650,
AT3G21215, AT5G06220, EXPA16, AT4G00890, PDLP4, AT4G02100, U11/U12-31K, AT4G07950, NF-YB5, AT4G32030, AT5G01250, PG1, AGP1, AT2G21780, AT4G07750, AT3G05470, AT4G32785, AT2G36220, AT2G20110, AT1G73110, ATL5, GLIP5, MCM5, AT1G04445, PME5,
AT1G53785, AT3G55430, AT1G48570, GH9B8, AT1G12500, STP12, ELC, AT5G22850, AT1G72340, AT3G08630, CHB3, AT5G57770, AT5G47050, RSW10, AT2G35920, AT4G17975, AT5G09800, AT1G05070, ABCG40, AT3G13780, AT1G25472, LGT9, AT1G21140, PRA1.B1, LPR1,
AT1G01320, AT5G14690, AT2G44735, AT4G00390, PFC1, AT5G50350, AT4G33160, EBP, PSAH-1, AT2G47480, PAP22, HCEF1, AT1G75388, AT1G30780, AT5G01790, AT5G13760, TBL41, AT5G22580, AT3G01850, SADHU5-1, CalS7, AT5G62210, AT1G72800, HSD3, BCAT3,
BBX18, AT4G02370, AT3G25030, AOR, AT1G48750, AT2G28810, QWRF2, AT4G34290, AT1G12250, GAE3, AT3G07215, ABCG22, AT4G23530, AT1G33330, AT5G38370, PUB29, AT4G14301, AT3G53840, AT1G29760, EMB3143, AT3G25950, AT1G56140, AT2G34740, RBP47C, AT3G49900,
GNC, AT5G23575, AT3G10470, AT5G16340, AT1G76380, AT5G41800, PERK13, UGT78D1, ADF5, AT2G30320, AT1G48200, ATHXK4, AT5G24230, OFP11, COPT3, PLA-I{beta]2, PEX5, AT1G42980, NTRC, HAI1, AHL19, AT4G35240, PARVUS, AT3G16280, AT4G18670,
AT5G17560, cpHsc70-1, AT3G44326, AT3G61920, AT1G18680, NAM, AT5G50780, AT1G72125, AT2G35040, COX10, RAPTOR1, AT1G79630, AT5G62820, AT3G55690, AT2G11350, AT4G20390, OFP16, COPT5, AT3G15780, FBH4, AT1G56190, SGR9, CBSX4, NIP7;1, AT1G19650,
PMAT2, AT4G29780, AT5G11230, MIR447a, AT3G09540, AT5G65570, ATL8, AT4G24110, ABCD2, AT1G63040, IBH1, LARP6c, SUN1, MAP65-8, AT3G07120, AT5G50450, emb2737, ATPMEPCRD, AT5G47550, AT5G41940, PAB5, CHR42, AT3G61180, AT3G50590, GT18,
AT2G40760, AT3G04930, G1, IDD12, AT3G02100, CTR1, TRM21, AT4G14720, AT5G60800, AT1G17620, HB6, AT5G11310, AT2G05790, AT2G47310, FtsHi1, APC8, B73, ABS2, AT3G16510, AT3G25840, AT1G10880, AT3G22072, TBL45, AT3G09580, AT4G34265,
AT5G23850, AT1G21010, XCT, AT2G32220, PIRL9, AT5G27860, KAT3, AT1G32760, AT1G53330, PDIL1-3, AT3G06770, CPK16, AT4G39720, CAX1, AT3G18950, EPF2, AT1G37933, AT3G54940, EDS16, AT3G01705, DIC3, AT2G17850, PHOT1, AT5G18525, RLP57,
AT4G13370, AT5G56880, AT5G22340, AT3G14240, HB34, GTE7, AT1G47380, AT1G35350, AT5G23680, AT5G55600, AT1G32920, AT5G44080, RP1, AT1G30740, AT2G34140, AT1G64450, PSAD-2, ATRER1C1, AT3G15200, TIP3;1, AMT1;4, AT5G19095, HAM3, AT2G45315, AT1G35780,
ASE3, DCI1, HKL1, AT1G29090, LRX2, AT2G01410, AT2G01020, ACBP2, SBTI1.1, AT5G44540, OPS, AT1G49260, AT3G53380, AT3G51720, AT1G45110, PAB3, AUG7, CKX2, AT3G57500, AT2G22600, AT2G35390, AT2G44820, TAG1, AT2G15420, AT5G10770,
AT1G02810, DOF4.7, AT1G33860, AZG2, NDL1, LACS6, BLH4, AT2G20050, MED22B, AT2G35637, EDR2, PP2-B11, MYB73, AT3G52105, AT1G21327, AT3G55720, PIP2A, ASHR2, SADHU10-1, NTT, RAD51C, AT5G55580, AT1G55890, AT3G51560, AT1G79070,
AT5G24570, AT1G19170, AT2G06715, LSU3, pEARLI4, AT4G12050, PHOS32, AT3G12350, AT5G19170, AT1G34640, NPX1, AT1G78210, AT2G07806, AT4G16267, ENODL17, AT2G20100, AT5G49560, MTO1, AT3G26950, PEX7, AT5G25265, AT1G72500, AT4G31890, AT5G53800, FBL17,
AT1G33250, AT1G65230, AT3G22970, CLPB3, AT3G49640, AT2G12060, CINV1, ARR3, TPR14, SOS5, AT1G25510, AT5G18350, GH9B13, AT1G26090, BEN1, MAP18, AT1G01770, KINESIN-13A, AT1G02700, EXPA7, AT1G68500, AT1G54120, AT4G29250, AT5G06380, AT1G20310,
AT3G44140, AT1G27670, AT1G53610, AT3G47010, AT4G09170, AT3G23170, AT3G09430, AT3G48980, TAF15b, ACBP4, TCP14, SCR, GDPD4, AT3G09180, GAE6, ARA12, AT1G53640, AT2G04235, PREP1, UMAMIT2, RPA2, AT3G41761, AT5G64320, AT1G27590, RAB28,
AT3G49645, SQE2, AT1G06760, BAG1, WAT1, NCED5, AT2G37980, NRAMP1, AT4G14970, SUVR2, GDU4, AT1G67865, AT2G40400, AT3G45230, IQD27, AT1G04930, AT4G17840, CHX20, AT1G15840, AT1G21500, AT5G44260, AT1G12630, DEAR3, XK-2, TCP11,
AT1G66890, Phox4, AT5G17670, SGR5, AT5G65480, AT3G21040, TPPG, AT5G16235, AT3G18930, AT3G61260, AT2G22590, AT3G09630, AT5G41835, PSBW, MYB12, AT5G04480, AT4G13100, CCS, AT3G53940, CRF5, AT4G17950, EC1.5, ATZW10, AT3G27220, ZAT7,
TMAC2, MAPKKK19, AT3G24860, AT3G20640, AT1G11220, AGP4, AT4G06550, AFH14, TET13, TEL2, GAE5, AT1G43245, AT5G20870, AT3G52605, HEC1, IQD25, WRKY6, AT5G53850, AT3G08640, AT5G43950, ADT5, AT2G15580, PRS3, AT5G54400, HDG1,
TED4, AT2G43800, AT5G08540, LUL1, RBE, PIN4, ATMRK1, ORA47, SDP6, MIZ1, HON4, AT3G43110, PDIL1-6, AT2G46490, CYP81D5, AT5G19930, AT3G24506, AT3G51450, AT3G18190, AT3G17130, PAL2, AT1G48280, AT1G27930, AT5G55180, AT2G26270,
PTAC13, PAA1, AT5G67290, TOM22-V, ROPGEF12, AT4G30370, SWI3B, AT3G59070, AT5G57510, AT5G10700, AT1G26730, WAVH1, CSLC12, AT2G27180, OFP12, EXPA11, AT4G16530, HB5, STP1, GLK2, AT1G31335, AT4G03100, AT1G79420, AT5G02430, PLSP1,
AT3G42660, AT2G19572, AT5G25940, TMM, AT1G30730, AT1G02370, IBR10, DIC2, AT5G64420, AT2G34540, ZIP3, AT2G37110, JAZ12, AT2G18245, AT5G66070, AT5G62930, TIM23-1, AT2G48030, AT1G80130, AT3G60410, AT2G05580, AT5G61490, AT5G62730, CLE17
